Autosomal spastic paraplegia type 30
Homo sapiens, Orphanet rare diseases and associated genes

A rare, pure or complex form of hereditary spastic paraplegia characterized by either a pure spastic paraplegia phenotype, usually presenting in the first or second decade of life, with spastic lower extremities, unsteady spastic gait, hyperreflexia and extensor plantar responses, or as a complicated phenotype with the additional manifestations of distal wasting, saccadic ocular movements, mild cerebellar ataxia and mild, distal, axonal neuropathy.

Identifier: ORPHA:101010
Parent terms: is a Pure or complex autosomal dominant spastic paraplegia; is a Pure or complex autosomal recessive spastic paraplegia

Associated genes (1):
- KIF1A (kinesin family member 1A): disease-causing germline mutation(s), PMID:22258533 PMID:26410750
